DOORS syndrome
Rattus norvegicus, Alliance of Genome Resources disease annotations

A syndrome characterized by sensorineural deafness, onychodystrophy, osteodystrophy, seizures, and intellectual disability that has material basis in homozygous or compound heterozygous mutation in the TBC1D24 gene on chromosome 16p13.3.

Identifier: DOID:0111627
Synonyms: autosomal recessive deafness-onychodystrophy syndrome; brachydactyly due to absence of distal phalanges; deafness, onychodystrophy, osteodystrophy, and mental retardation syndrome; deafness, onychodystrophy, osteodystrophy, impaired intellectual development, and seizures syndrome; deafness-onychodystrophy-osteodystrophy-intellectual disability-seizures syndrome; deafness-onychodystrophy-osteodystrophy-intellectual disability syndrome
Parent terms: is a autosomal recessive disease; is a sensorineural hearing loss; is a intellectual disability; is a syndrome; is a Malformed Nails; is a Congenital Hand Deformities; is a Craniofacial Abnormalities
Evidence codes: IEA electronic annotation

Associated genes (1):
- Tbc1d24 (TBC1 domain family, member 24): implicated via orthology, IEA based on TBC1D24 (Hsa), sky (Dme)
